GO term: negative regulation of cholesterol biosynthetic process
Species: Macaca mulatta
Database: Gene Ontology annotations
Description: Any process that stops, prevents, or reduces the frequency, rate or extent of the chemical reactions and pathways resulting in the formation of cholesterol.
Identifier: GO:0045541
Synonyms: down regulation of cholesterol biosynthetic process; down-regulation of cholesterol biosynthetic process; downregulation of cholesterol biosynthetic process; negative regulation of cholesterol anabolism; negative regulation of cholesterol biosynthesis; negative regulation of cholesterol formation
Parent terms: is a regulation of cholesterol biosynthetic process; is a negative regulation of cholesterol metabolic process; is a negative regulation of sterol biosynthetic process; is a negative regulation of alcohol biosynthetic process
Regulates: negatively regulates cholesterol biosynthetic process
Aspect: biological process
Evidence codes: IEA electronic annotation

Genes annotated directly: involved in, IEA (6):
- PLPBP (pyridoxal phosphate binding protein)
- MARCHF6 (membrane associated ring-CH-type finger 6)
- ERLIN1 (ER lipid raft associated 1)
- INSIG1 (insulin induced gene 1)
- ERLIN2 (ER lipid raft associated 2)
- APOE (apolipoprotein E)
